Organism: Homo sapiens
Source: ChEA3 tissue library, adipose
Content: genes co-expressed with the factor in samples of this tissue

Co-expressed genes (300):
MDH1B PABIR3 ADGRF2P CCDC158 RPH3A WNK3 AURKC AK7 CMSS1 CFAP65 TERF2 IFT54 DZANK1 RP11-286N22.8 WFDC1 DLGAP3 SPIN2A ZNF554 SLC4A1AP FAM47E ZNF567 SPA17 SNIP1 ZFP14 NRIP2
TMEM40 PACRGL CEP112 ACP6 PLA2G2C CYP2B6 ATP8B3 CEACAM5 SLC15A2 ABHD12B ZNF519 FGGY LPAL2 RBM34 HAUS8 NUP107 CCDC125 AGBL4 CFAP92 RP11-566K19.12 C17orf75 YPEL1 DNAAF11 SCGB3A2 ZNF7
ZNF620 CDHR4 AL356289.1 HHLA1 ZNF859P ADGRG4 OPHN1 SFTPB ZNF431 ZKSCAN3 CTB-134H23.3 GRIK3 RP11-624J6.2 GPR82 HRH4 RP11-468E2.4 LRTOMT ARMC10 TMPRSS4 ITIH6 TOR1AIP1 DNAH9 CCDC163 CALB1 GOLGA6L7
HERC2P8 OR2T34 C4orf36 HERC2P5 PARP15 WSCD1 CHRNB4 ZNF556 AL354828.1 MTA3 MTCYBP20 FAM161A HHLA2 SSX4 SSX4B GABRQ MAS1 XKR9 C12orf76 CFAP74 C13orf42 RP11-240B13.2 ZNF347 HRG OR7E94P
NSRP1 RIMS2 LRRK1 CYP2B7P ABRAXAS1 CEACAM22P GTPBP10 SCN2B KATNAL2 C12orf43 RASAL1 RP3-522P13.2 FUT3 EPB41L4A SLC9A4 GABRP AK6P2 GSG1 ABCC9 REXO1L1P MTND5P35 RIBC1 CYSLTR1 TTLL2 RP11-294C11.10
AC139712.2 SLC5A5 L2HGDH LDHBP1 RP5-1000K24.2 WASF1P1 TMEM182 HNRNPA3P13 ATXN3 GPRASP3 ZNF716 ZNF225 MROH3P SNAP29 ALG11 RP11-208P4.1 ZNF114 ACBD7 TRGV9 KCNA7 RHBG STMND1 CCDC150 TERB1 OLA1P3
ZNF665 SLC35E3 CCDC62 CCT6B HYKK AIRE POU2AF1 CYB5R4 ZNF846 RP11-1217F2.9 MTCO1P1 MAB21L3 NGLY1 KCNK10 DBF4B MTND5P1 ZNF439 TMEM116 MAEL SLC2A11 MAP3K15 CFAP54 HOPX HMGB1P39 KRTAP10-5
MROH2B RHOA ADAM3A USP48 MTND5P32 MAST1 MTCYBP13 OPRPN BCL2L15 PSORS1C1 ZNF844 AL023806.1 AGBL1 CRX SMR3B EPX CFAP251 OSBPL2 MTND5P12 SPATA31A7 RP11-432M8.5 CA5A TCF23 SLC19A4P ZNF677
HAP1 KLF2P4 ZIM2 AC009299.4 TFAP2D CYP4V2 SWSAP1 CALN1 KRT17P5 RP11-1365D11.1 MAP7D3 RP11-153I24.5 ATP1B4 ZNF461 TMEM212 MUC7 SPATA31D4 UNC80 RPGR UGT3A1 SPEF2 LRRC57 BNIP3P37 DAND5 IFT81
PRR19 NSMCE2 CHST9 ORC4 UTS2B SULT1B1 KIR3DL3 HTR1D CHAF1B RAP1A ST8SIA5 MS4A18 ODF2L CATSPERG FIRRM TCEANC2 LYLDT1 DNAL1 ZFP82 TATDN3 AP005901.1 GABRB2 GYPA GOLGA6L1 GOLGA8F
SPEM1 MGC2752 KLHDC1 NPAP1 MPIG6B RBM11 ATP9B GNRHR2 RNFT2 COL9A1 NAT16 LRRC34 BCL2L14 RP11-231P20.2 WFDC9 TLX1 LOC102724594 LRRC37A5P FSIP2 C6orf118 FLACC1 PYDC1 RP3-369A17.6 LINC02898 MPO
RP11-169K16.8 KIR3DL2 PTGR2 PAAF1 CACNA2D2 MTND5P9 CTD-2026G22.1 RNF183 RNF115 CATSPER2P1 CCL28 OR4A14P AL354828.2 MTCYBP28 SLC13A5 COPS7B FAM228B PRR30 TRPC3 MROH7 MTND5P19 PPFIBP2 TCN1 ASTN2 LOXHD1

Transcription factor: ZNF396 (zinc finger protein 396)
